Gene set: mets
Species: Homo sapiens
Database: Harmonizome dataset GeneRIF Biological Term Annotations
Set type: biological term
Association: gene-biological term associations from literature-supported statements describing functions of genes
Measurement: association by literature curation

Genes (70):
- TCF7L2 (transcription factor 7 like 2)
- NPY (neuropeptide Y)
- SREBF1 (sterol regulatory element binding transcription factor 1)
- APOE (apolipoprotein E)
- GGT1 (gamma-glutamyltransferase 1)
- FABP3 (fatty acid binding protein 3)
- IL1B (interleukin 1 beta)
- TNFRSF13B (TNF receptor superfamily member 13B)
- SERPINE1 (serpin family E member 1)
- APOA1 (apolipoprotein A1)
- IL18 (interleukin 18)
- PON1 (paraoxonase 1)
- MED1 (mediator complex subunit 1)
- MIRLET7G (microRNA let-7g)
- BGLAP (bone gamma-carboxyglutamate protein)
- TNF (tumor necrosis factor)
- MIR33B (microRNA 33b)
- SAA1 (serum amyloid A1)
- APOB (apolipoprotein B)
- FTO (FTO alpha-ketoglutarate dependent dioxygenase)
- HAMP (hepcidin antimicrobial peptide)
- IGF1 (insulin like growth factor 1)
- ADIPOQ (adiponectin, C1Q and collagen domain containing)
- SPP1 (secreted phosphoprotein 1)
- APOL6 (apolipoprotein L6)
- SLC31A1 (solute carrier family 31 member 1)
- PTEN (phosphatase and tensin homolog)
- SHBG (sex hormone binding globulin)
- SLC35D3 (solute carrier family 35 member D3)
- ICAM1 (intercellular adhesion molecule 1)
- LEP (leptin)
- NAMPT (nicotinamide phosphoribosyltransferase)
- FABP4 (fatty acid binding protein 4)
- IL6R (interleukin 6 receptor)
- PPARG (peroxisome proliferator activated receptor gamma)
- APOA5 (apolipoprotein A5)
- VWF (von Willebrand factor)
- CDKAL1 (CDKAL1 threonylcarbamoyladenosine tRNA methylthiotransferase)
- IGF2BP2 (insulin like growth factor 2 mRNA binding protein 2)
- APOA2 (apolipoprotein A2)
- LEPQTL1 (Leptin, serum levels of)
- EDN1 (endothelin 1)
- ITLN1 (intelectin 1)
- IGFBP1 (insulin like growth factor binding protein 1)
- LBP (lipopolysaccharide binding protein)
- CLOCK (clock circadian regulator)
- PER2 (period circadian regulator 2)
- RETN (resistin)
- CD5L (CD5 molecule like)
- IRS1 (insulin receptor substrate 1)
- GPT (glutamic--pyruvic transaminase)
- CYP4F2 (cytochrome P450 family 4 subfamily F member 2)
- MIR221 (microRNA 221)
- MTHFR (methylenetetrahydrofolate reductase)
- IL6 (interleukin 6)
- FABP2 (fatty acid binding protein 2)
- STEAP4 (STEAP4 metalloreductase)
- CD36 (CD36 molecule (CD36 blood group))
- FABP5 (fatty acid binding protein 5)
- GSTO1 (glutathione S-transferase omega 1)
- IL10 (interleukin 10)
- HTR2C (5-hydroxytryptamine receptor 2C)
- TNFRSF1A (TNF receptor superfamily member 1A)
- RXRA (retinoid X receptor alpha)
- CRP (C-reactive protein)
- IAPP (islet amyloid polypeptide)
- ADM (adrenomedullin)
- NHERF1 (NHERF family PDZ scaffold protein 1)
- LEPR (leptin receptor)
- FNDC5 (fibronectin type III domain containing 5)
